ORF57
Homo sapiens, miEAA, NPInter precursor

microRNAs (11):
- hsa-mir-1244-1
- hsa-mir-191
- hsa-mir-638
- hsa-mir-4326
- hsa-mir-3193
- hsa-mir-4292
- hsa-mir-663a
- hsa-mir-1244-3
- hsa-mir-3615
- hsa-mir-1244-2
- hsa-mir-637
